Organism: Homo sapiens
Source: Enrichr library PFOCR Pathways 2023
Set type: genes read from a pathway figure of a published paper
Resource: https://pfocr.wikipathways.org/

Genes (15):
- MYC (MYC proto-oncogene, bHLH transcription factor)
- TRAF6 (TNF receptor associated factor 6)
- TAB1 (TGF-beta activated kinase 1 (MAP3K7) binding protein 1)
- TRAF2 (TNF receptor associated factor 2)
- EIF2A (eukaryotic translation initiation factor 2A)
- MYD88 (MYD88 innate immune signal transduction adaptor)
- MAX (MYC associated transcriptional regulator X)
- DAXX (death domain associated protein)
- ATF1 (activating transcription factor 1)
- EEF2K (eukaryotic elongation factor 2 kinase)
- RAC1 (Rac family small GTPase 1)
- STAT1 (signal transducer and activator of transcription 1)
- CD40 (CD40 molecule)
- ATF1-PS
- ELK1 (ETS transcription factor ELK1)

Gene list: PMC7370084 F4
Study: PMC7370084
